Organism: Homo sapiens
Source: Harmonizome dataset HMDB Metabolites of Enzymes
Set type: metabolite
Association: protein-metabolite associations by manual literature curation
Measurement: association by literature curation

Genes (34):
MGLL, PNLIPRP1, SLC27A1, PNLIP, LIPA, CPT1A, APOE, DGAT2, MTTP, CEL, LPL, APOA5, CES1, CD36, APOA4, LIPG, P4HB, CPT1B, MOGAT1, APOC3, MOGAT2, MOGAT3, CPT2, PNLIPRP2, APOB,
LIPE, PNPLA4, PNPLA3, LIPF, DGAT1, APOA1, CETP, LIPC, PLB1

Set: TG(20:3(5Z,8Z,11Z)/24:1(15Z)/24:1(15Z))
Link: http://www.hmdb.ca/metabolites/HMDB51123
